# GABRG1

Organism: Homo sapiens
Source: Harmonizome dataset Pathway Commons Protein-Protein Interactions
Set type: interacting protein
Association: protein-protein associations from low-throughput or high-throughput protein-protein interaction data
Measurement: association by data aggregation

gamma-aminobutyric acid (GABA) A receptor, gamma 1. The protein encoded by this gene belongs to the ligand-gated ionic channel family. It is an integral membrane protein and plays an important role in inhibiting neurotransmission by binding to the benzodiazepine receptor and opening an integral chloride channel. This gene is clustered with three other family members on chromosome 4. [provided by RefSeq, Jul 2008] (NCBI Entrez Gene Database, 2565)

Genes (7):
GABARAP, GABRA1, GABRA2, GABRB1, GABRB2, GABRG2, GABRQ

Link: http://www.ncbi.nlm.nih.gov/gene/2565
